negative regulation of appetite
Rattus norvegicus, Gene Ontology annotations

Any process that reduces appetite.

Identifier: GO:0032099
Synonyms: down regulation of appetite; down-regulation of appetite; downregulation of appetite
Parent terms: is a negative regulation of response to food; is a regulation of appetite
Child terms with annotated genes: negative regulation of appetite by leptin-mediated signaling pathway (4)
Aspect: biological process
Evidence codes: IBA biological aspect of ancestor; IDA direct assay; IEA electronic annotation; IMP mutant phenotype; ISO sequence orthology; ISS sequence or structural similarity

Genes annotated directly (16):
- Adcy3 (adenylate cyclase 3): involved in, ISS; ISO
- Cartpt (CART prepropeptide): involved in, IDA PMID:14965763; IDA PMID:9590691; IEA; IBA; 1 more
- Cck (cholecystokinin): involved in, IDA PMID:12615048
- Gcg (glucagon): involved in, IMP PMID:11557638
- Gdf15 (growth differentiation factor 15): involved in, ISS; IBA; ISO
- Gfral (GDNF family receptor alpha like): involved in, ISS; ISO
- Ghsr (growth hormone secretagogue receptor): involved in, IMP PMID:21778696
- Gpr45 (G protein-coupled receptor 45): involved in, ISO
- Lep (leptin): involved in, IEA; ISO; ISS PMID:9590691
- Mc4r (melanocortin 4 receptor): involved in, ISO
- Nenf (neudesin neurotrophic factor): involved in, ISS; ISO
- Npff (neuropeptide FF-amide peptide precursor): involved in, IDA PMID:8801545
- Nucb2 (nucleobindin 2): involved in, IMP PMID:17036007
- Pomc (proopiomelanocortin): involved in, ISO
- Ppara (peroxisome proliferator activated receptor alpha): involved in, ISS; IEA; ISO
- Ucn (urocortin): involved in, IDA PMID:21540451; IDA PMID:8703220

Further genes annotated to more specific terms (3):
- Bbs2 (Bardet-Biedl syndrome 2)
- Bbs4 (Bardet-Biedl syndrome 4)
- Mkks (MKKS centrosomal shuttling protein)
